microRNA set: Highly expressed in Retinal pigment epithelial cell
Species: Homo sapiens
Database: miEAA, Cellular miRNAome Highly expressed mature

microRNAs (11):
hsa-miR-191-5p hsa-miR-92a-3p hsa-miR-181a-5p hsa-let-7a-5p hsa-miR-222-3p hsa-miR-21-5p hsa-miR-100-5p hsa-miR-30a-5p hsa-miR-27a-3p hsa-miR-22-3p hsa-miR-204-5p
